# structural molecule activity

Organism: Homo sapiens
Source: Harmonizome dataset GO Molecular Function Annotations 2015
Set type: molecular function

The action of a molecule that contributes to the structural integrity of a complex or assembly within or outside a cell. (Gene Ontology, GO_0005198)

Genes (602):
MAL KRT14 NUP107 MYL5 MRPL35 LDLRAP1 COL9A3 TUBB3 ACTR3 RACK1 RPL7 MRPL36 FBN2 KLHL17 PPL RPS6 MYL3 SPTBN4 CLTA LAMA5 MRPL24 MRPS33 KRT20 MRPS30 KRT81
KRTAP3-1 TUBE1 MRPL17 HAPLN4 MRPL57 DCTN3 TUBGCP4 CLDN17 CNOT1 RPL3 FGG RPS21 MAP2 CLDN11 RPL19 KRT32 DLG1 TUBB2B HAPLN1 CD3G RPL18 RPL35 KRT40 TUBB6 RPS24
IMP3 NUP93 RPS13 COPG2 SORBS3 ASPH CLDN5 RPL22L1 HOMER2 COL12A1 MRPL10 RPLP1 PXDN MRPL12 KRT222 RPL21 MBP RPL31 KRT7 CRYGB SMARCD1 AKAP13 MIP ARPC2 KRT6C
GRIP1 TPM1 EIF3B RPL22 ROCK2 MRPL41 MYL11 COMP MAP2K2 LAMC3 COL27A1 TCAP LAMA2 LAMTOR4 MRPL16 RPL10A SPRR2E ELN RPL10L SLC9A1 CRYBB3 NEFH KRT5 MRPS18C KRT12
RPL37 MRPS2 ACTB EMILIN2 RPL23 KRT75 RPL12 NCK1 LUM MYBPC2 TUBB2A MRPL2 KRT26 SPAG9 KRT39 ODF2 EVPL RPL13 MRPS16 MPZL1 KLHL3 MRPL23 CRYAB PRELP RPS27L
KRTAP21-2 VCL HAPLN3 TUBA1B SHANK2 NEBL RPS27A MRPS35 SHANK1 G3BP2 OPTC COL8A2 RPS4Y2 MMS19 NCR3LG1 MPZ SEMG2 MYL9 RPL13A SHANK3 KRT72 RPS14 MRPS11 RPS28 LMNB1
MYL2 MRPS22 MAP7 TPM2 MRPS12 CLDN15 COPE CRYBA4 RPS15A SEPTIN5 COL15A1 CLDN22 SPRR3 TNNT2 MAP7D1 TUBA3E RPL15 OTOG AKAP9 NEFL RPS19 EPB41L1 AMBN RPL26 BGN
BICD1 CHCHD3 LAMA3 ARPC3 CLDN4 RPS23 TELO2 LMNB2 RPS9 MRPL4 CSRP3 MRPL49 PRPH YEATS4 SPRR1A WWC3 EPB41L3 KRT76 FBN1 MAPK8IP1 LLGL1 NEFM EFEMP2 MRPS23 NUP62CL
MAPK8IP2 NCAN JUP VPS25 UPK1B KRT6B TUBA1C COL4A5 MRPL32 MRPS7 ACTN2 LORICRIN ADD3 WWC1 TUBGCP3 AKAP6 NDC1 ANK3 RPS2 NES TUBB8 KRT71 RPL8 KRTAP5-8 DES
RPL14 NDC80 PDLIM3 MAP7D2 TUBB ARPC5 CDC42SE1 PLEC OCLN KRTAP3-2 MAP1B RPL24 SPTB RPS4Y1 GFAP KRT78 ACTG1 ARRB2 COL14A1 COL5A3 CTNNA1 RPS5 MATN3 PKP2 IVL
VILL HSPB6 MRPL51 NEB SORBS2 MRPL37 CLTB JAG1 TMEM235 IMPG2 ISCA2 KRT13 MRPL21 FLG2 CARD10 AXIN1 RPLP0 MRPL19 CRYGD RPS18 CLDN14 SPRR1B ACTL7A CLDN18 LAMTOR2
COPA MYOM1 RPS8 CYLC2 EMILIN1 MUC6 ADD1 TUBB4B RPL39L TUBAL3 CLDN8 ACTL7B ROPN1B LAMC1 MATR3 MRPL20 SEPTIN7 MRPL22 MRPL52 SASH1 KRT10 RPS3A SPTA1 KRTAP1-3 DMD
ANK2 RPS7 RPL27 RPL32 RPL30 CRYGA TUBA1A KGD4 RPL34 MAPT COL11A2 KRT73 EPB41L2 KRTAP3-3 SPAG4 COL4A1 RPL5 EPB41L4B NCMAP RPL7A MPP7 KRT19 KRT35 KRT1 KRT33A
MAP4 CLTCL1 EPB41 MRPS24 MGP AGRN NUMA1 KRT77 CRYBA2 MYL6 LAMA1 IMPG1 CLDN24 BGLAP STATH TUBB4A MYH11 CAPN3 KRT27 CLDN9 LAMA4 RPS4X RPL6 MRPL15 CHI3L1
COL4A4 RPL27A CLDN12 MYOT COL5A2 TUBD1 COL9A2 FBLN2 KRT17 MRPL9 HOMER1 AHNAK COL4A2 TUBA4A RPL29 CLDN19 CD2AP PNN KRT3 RPL10 LAMTOR3 KRT86 OBSCN MRPL33 MYL1
RPL41 ANKRD2 HIP1 MFAP5 UBA52 MAPK8IP3 RPS20 PGM5 MRPL55 RPLP2 AMELX PKP1 COPB1 CLDN6 COL4A3 RPL28 ACTN3 RPSA RPS27 RPL11 NUP155 CRYBB1 CAV3 TLN2 NPHP4
CLDN2 CLDN7 ISCU PLS1 TUBG1 RPL4 COL19A1 BFSP1 MRPL47 CRYGS MRPL14 KRT38 CLDN10 LAMTOR1 CRYGC MYBPH CYLD SPTBN2 RPL38 POPDC1 MRPL34 RPL9 HAPLN2 MOBP TUBB1
MAGI1 CLTC RPS3 EIF3A MRPS21 NUP153 COPB2 MSN KRTAP11-1 KRT85 COL9A1 NUP62 RPL39 KRT37 LMNTD1 NUP205 LMNA LAMB1 KRT31 TINAGL1 MATN1 KRT36 MRPS31 PLP1 KRTAP24-1
ERBIN RPS11 MYOM2 DSP ITSN1 RGS14 FGB MYH8 MRPL3 DSPP ANXA1 MRPS6 SPTAN1 ACTL6B MRPS5 SEPTIN4 DAG1 MRPL11 COL1A1 LIM2 MRPS15 SEMG1 COL5A1 CLDN25 NCK2
RPL36 DLG5 MUC17 MAGI2 CLDN3 COL18A1 NEXN KRT15 MYBPC3 CD3E RPL36AL MRPL18 MRPL13 RPL23A KSR1 LAMB3 KRT6A FLG MRPL27 KRT79 CAV1 RPS16 CCDC6 ADD2 MRPS18A
SEPTIN2 KRT24 ACTA1 CRYBA1 KRT83 FGA KRT33B CPOX SPTBN1 NHERF1 MUC4 CTNNA2 MEPE CRYBB2 RPL18A IFFO2 TLN1 SMTN BCAN MRPS17 CD4 DEDD2 ANOS1 SYNC KRT8
RPL3L MYBPC1 LAMB2 RPL36A RPL26L1 ISCA1 GNL1 MAP7D3 TTN NPHP1 INA TUBG2 MRPL43 RPS15 RPL37A FBN3 ANK1 VCAN MYL6B LAD1 KRT2 TUFT1 MRPS18B COL1A2 CLDN23
ARPC1B MRPL42 CDC42SE2 COL24A1 ACTR2 CROCC KRT28 RPL35A COL4A6 JPH1 SYNM KRT16 KRT23 KRT74 MRPS9 BFAR EPB42 KRT9 KRT18 FBLN1 AMELY MAGI3 LAMTOR5 DUSP19 RPS17
MRPL1 CSTA MRPL28 BFSP2 MAP1A KRT82 KRT84 GRIP2 WWC2 CLDN20 CLDN16 TMEM33 RPS29 CYLC1 TPM4 CLDN1 TFPI2 VIM COL11A1 KRT25 COL3A1 KRT80 COPG1 RPS12 COL2A1
MRPS14 NUP98

Link: http://amigo.geneontology.org/amigo/term/GO:0005198
